Lymphoma
Homo sapiens, Harmonizome dataset DisGeNET Gene-Disease Associations

A malignant (clonal) proliferation of B- lymphocytes or T- lymphocytes which involves the lymph nodes, bone marrow and/or extranodal sites. This category includes Non-Hodgkin lymphomas and Hodgkin lymphomas.. A cancer that affects lymphocytes that reside in the lymphatic system and in blood-forming organs.|A general term for various neoplastic diseases of the lymphoid tissue.|Any of a group of malignant tumors of lymphoid tissue that differ from HODGKIN DISEASE, being more heterogeneous with respect to malignant cell lineage, clinical course, prognosis, and therapy. The only common feature among these tumors is the absence of giant REED-STERNBERG CELLS, a characteristic of Hodgkin's disease. (Experimental Factor Ontology, EFO_0000574)

Link: https://www.disgenet.org/browser/0/1/0/C0519037
Set type: disease
Association: gene-disease associations curated from genetic association studies
Measurement: genetic association by data aggregation from genome-wide association and other genetic association studies

Genes (1103):
ABCB1, ABCB6, ABCC1, ABL1, ABL2, ACAA1, ACACA, ACE, ACSBG1, ACVRL1, ADAM12, ADAM17, ADIPOQ, AFF3, AGRP, AHI1, AHR, AHSA1, AICDA, AIF1, AIMP2, AK1, AKR1A1, AKR1C1, AKR1C3,
AKR1C4, AKT1, ALB, ALDH1A1, ALDH1L1, ALG1, ALK, ALOX5, ALPP, AMPH, ANG, ANO1, ANPEP, ANXA1, ANXA5, APOA5, APOC3, APOH, APRT, AR, ARC, ARG1, ARHGAP24, ARHGAP29, ARHGEF2,
ARHGEF7, ARID1A, ARMH1, ARR3, ARTN, ASCC1, ASCC2, ASPG, ASRGL1, ASS1, ASXL1, ATF2, ATIC, ATM, ATN1, ATP6AP1, ATP6V1B2, ATRAID, ATRNL1, AURKA, B2M, BACH2, BAG5, BAX, BBC3,
BCHE, BCL10, BCL11A, BCL11B, BCL2, BCL2L1, BCL2L10, BCL2L11, BCL2L2, BCL2L2-PABPN1, BCL3, BCL6, BCL7A, BCLAF1, BCOR, BCR, BDNF, BHMT, BIK, BIN1, BIRC5, BIRC7, BLK, BLM, BMI1,
BMS1, BNIP3, BRAF, BRCA1, BRCA2, BRD2, BRD4, BTK, BTLA, C1QA, C1RL, C6orf47, CADM1, CALCR, CALM1, CALM2, CALM3, CAMKMT, CARD11, CARMIL2, CASP1, CASP10, CASP3, CASP8, CASP9,
CASR, CAT, CAV3, CBL, CBLL2, CBS, CBX7, CCAR1, CCK, CCL1, CCL17, CCL18, CCL2, CCL20, CCL21, CCL22, CCL26, CCL27, CCL3, CCL5, CCNB1, CCND1, CCND2, CCND3, CCR1,
CCR10, CCR2, CCR3, CCR4, CCR5, CCR6, CCR7, CCR9, CD14, CD163, CD164, CD19, CD22, CD226, CD244, CD247, CD27, CD274, CD28, CD33, CD34, CD37, CD38, CD3E, CD40,
CD40LG, CD44, CD46, CD47, CD5, CD52, CD55, CD59, CD6, CD68, CD70, CD79A, CD79B, CD80, CDC25A, CDC6, CDCA5, CDH13, CDK10, CDK11B, CDK2, CDK3, CDK4, CDK5R1, CDK6,
CDKN1A, CDKN1B, CDKN1C, CDKN2A, CDKN2B, CDKN2C, CDKN3, CDR2, CEBPA, CES1, CES2, CFAP97, CFC1, CFHR1, CFHR3, CFHR5, CFL1, CFLAR, CGB3, CGB5, CGB8, CHEK1, CHEK2, CHFR, CHGB,
CHI3L1, CHIC2, CHIT1, CIB1, CKAP4, CLEC4D, CLOCK, CLSTN3, CMA1, CNP, CNTN2, COMMD3-BMI1, COMT, CORO1A, CR1, CR2, CREBBP, CREBZF, CRISP2, CRK, CROCC, CRTAP, CRY2, CSF2, CSF3,
CSF3R, CTAG1A, CTAG1B, CTAGE1, CTCF, CTDSP1, CTLA4, CTNNB1, CTTN, CUX1, CX3CR1, CXADR, CXCL10, CXCL12, CXCL16, CXCL17, CXCL8, CXCL9, CXCR3, CXCR4, CXCR5, CYBA, CYP17A1, CYP1A1, CYP1B1,
CYP24A1, CYP27B1, CYP2B6, CYP2C9, CYP2E1, CYP4V2, CYTIP, DAP, DAPK1, DCC, DCK, DCTN6, DDIT3, DDT, DDX3X, DECR1, DEFB126, DEFB4A, DEFB4B, DERL2, DHX33, DICER1, DIXDC1, DLC1, DLEC1,
DLL1, DNER, DNMT1, DNMT3A, DNMT3B, DNTT, DOCK2, DPP4, DROSHA, DYNLL1, DYRK2, E2F1, E2F2, EBF1, EBNA1BP2, EDIL3, EEF1E1, EEF2, EIF4A2, EIF4E, EIF4EBP1, EIF4G1, EML4, ENTPD1, EP300,
EPCAM, EPHA4, EPHA7, EPHB2, EPHX1, EPHX2, EPO, ERBB2, ERBB4, ERCC1, ERCC2, ERCC5, ERVW-1, ESR1, ETS1, ETV3, EZH2, FAS, FASLG, FBLIM1, FBP1, FCER2, FCGR1A, FCGR2A, FCGR2B,
FCGR2C, FCGR3A, FCGR3B, FCN2, FCRL3, FGF2, FGFR1, FGFR3, FGFR4, FH, FKBP4, FKBP5, FLG, FLNC, FLT1, FLT3, FLT3LG, FLT4, FMNL1, FN1, FOS, FOSB, FOSL2, FOXM1, FOXO1,
FOXO3, FOXP1, FOXP3, FPGS, FTH1, FUT4, G6PD, GADD45B, GAPDH, GATA3, GATA6, GBA1, GCHFR, GCSAM, GDE1, GDNF, GEM, GGH, GNA13, GNA15, GNG8, GNLY, GOLGA7, GOPC, GPANK1,
GPR132, GPR34, GPT, GPX1, GRAMD1B, GRAP2, GSK3B, GSTK1, GSTM1, GSTM3, GSTP1, GSTT1, GTF2H4, GTSF1, GUCY2D, GZMB, H2AX, H4C1, H4C11, H4C12, H4C13, H4C14, H4C15, H4C16, H4C2,
H4C3, H4C4, H4C5, H4C6, H4C8, H4C9, HAVCR2, HBB, HDAC1, HDAC2, HDAC3, HDAC6, HDAC7, HDAC8, HDAC9, HGF, HIC1, HIF1A, HLA-A, HLA-B, HLA-C, HLA-DPB1, HLA-DQA1, HLA-DQB1, HLA-DRB1,
HLA-G, HM13, HMGB1, HOXC5, HOXC6, HPGDS, HRAS, HSD11B2, HSP90AA1, HSP90B1, HSPA1L, HSPA4, HSPD1, HSPG2, HSPH1, HVCN1, ICAM1, ICAM3, ICOS, ID4, IDH1, IDH2, IDO1, IFI27, IFNA1,
IFNA13, IFNA2, IFNG, IFNGR2, IFNL3, IGH, IGK, IGL, IKBKB, IL10, IL10RA, IL12A, IL12B, IL12RB1, IL13, IL15, IL16, IL17A, IL17B, IL17D, IL17F, IL18, IL19, IL1A, IL1B,
IL1R2, IL1RN, IL2, IL20, IL21, IL21R, IL22, IL22RA1, IL23A, IL25, IL27, IL2RA, IL2RG, IL31, IL31RA, IL32, IL3RA, IL4, IL4R, IL5, IL6, IL7, IL7R, IL9, INSL3,
INSR, IRF4, IRF8, ISG20, ISL1, ITGAL, ITGAM, ITGAX, ITGB2, ITGB3, ITGB7, JAG1, JAK1, JAK2, JAK3, JUN, JUNB, JUND, KDR, KDSR, KHDRBS1, KIR2DL5A, KIR2DL5B, KIR2DS1, KIR2DS2,
KIR3DL1, KIR3DL2, KIR3DS1, KIT, KLF2, KLF4, KLHL6, KLK3, KLRC4-KLRK1, KLRK1, KMT2A, KMT2B, KMT2D, KMT5A, KRAS, KRIT1, KRT20, KRT81, LAG3, LAIR1, LAIR2, LAMTOR1, LANCL1, LBH, LBR,
LCK, LCP2, LEF1, LEP, LEPR, LGALS1, LGALS3, LGALS7, LGALS7B, LGALS9, LIMD1, LMNA, LMNB1, LMO2, LOC102723407, LOC102724971, LOC105375355, LOC105379528, LPL, LPP, LRRC41, LSP1, LTA, LTB, LTK,
LY6K, LYVE1, MAFK, MALT1, MAP2K1, MAP3K7, MAPK1, MAPK14, MAPK3, MAPK8, MARCHF8, MARCKSL1, MASP2, MBD2, MBL2, MBP, MC1R, MCAT, MCL1, MCTS1, MDK, MDM2, MDM4, MDN1, MEF2B,
MFAP1, MGA, MGMT, MIA2, MIB1, MIXL1, MKI67, MLH1, MLXIP, MME, MMP1, MMP2, MMP3, MMP9, MNAT1, MNDA, MOS, MPO, MRE11, MRPL28, MS4A1, MSC, MSH2, MSH5, MSH6,
MSMB, MT1A, MT1B, MT1E, MT1F, MT1G, MT1H, MT1M, MT1X, MTAP, MTDH, MTHFD1, MTHFR, MTNR1A, MTOR, MTR, MTRR, MTSS1, MTX1, MUC1, MUC16, MUL1, MUM1, MYB, MYC,
MYCL, MYCN, MYD88, MYDGF, MYLIP, MYOD1, MYOZ3, MZB1, NAIP, NAMPT, NAPSA, NAT1, NAT10, NAT2, NAV3, NBN, NCAM1, NCF4, NCOA1, NCOA3, NCOR2, NECTIN2, NEDD9, NFATC1, NFKB1,
NFKB2, NFKBIE, NFKBIL1, NFKBIZ, NGF, NKX6-3, NLN, NLRP2, NLRP3, NME1, NOS1, NOS2, NOS3, NOTCH1, NOTCH2, NOTCH4, NPAS2, NPEPPS, NPM1, NPR2, NPY, NR0B2, NR1I3, NR2C2, NR3C2,
NR4A1, NR4A3, NRAS, NRG4, NRP1, NSD1, NTHL1, NTRK1, NTS, NTSR1, NXT1, OAS3, OCM, OGG1, OPN4, OPRM1, ORC4, P2RX7, P2RY8, PAEP, PAFAH1B1, PAK1, PAPOLG, PARP1, PATZ1,
PAX5, PC, PCDHGA3, PCDHGB7, PCM1, PCNA, PDCD1, PDCD11, PDCD1LG2, PDE6H, PDGFRA, PDGFRB, PDLIM3, PDLIM5, PDLIM7, PEBP1, PER3, PERP, PGF, PIK3CA, PIK3CB, PIK3CD, PIK3CG, PIM1, PKM,
PLAG1, PLCG1, PLEKHG2, PLEKHO1, PLK1, PLS3, PLSCR4, PLXNA2, PMAIP1, PMCH, PMEL, PML, PMS1, POLD4, POLDIP2, POLE3, POLE4, POLH, POLQ, PON1, POSTN, POT1, POU2AF1, POU2F2, PPP1R11,
PPP1R2C, PRB2, PRDM1, PREX1, PRF1, PRIMA1, PRKAR1A, PRKCA, PRKCB, PRKCE, PRKCQ, PRKN, PRL, PROS1, PRRC2A, PRRT2, PRSS1, PRSS55, PSAT1, PSIP1, PSMB1, PSMB6, PSMB9, PSMD7, PSMD9,
PTEN, PTGS2, PTH, PTPN11, PTPN13, PTPN6, PTPRC, PTPRG, PTPRJ, PVR, PYCARD, RAB40B, RABEPK, RAC1, RAC2, RAD23B, RAD50, RAD54B, RAD54L, RAF1, RAG1, RAG2, RANBP2, RAPH1, RARA,
RASA1, RASSF1, RB1, RBL2, RBM45, REG1A, REL, RELB, RELN, RERE, RFC1, RGS6, RHOA, RHOF, RHOH, RING1, RIT1, RMDN2, RNASE3, RNF19A, RNF34, ROR1, RORA, RORB, RPE65,
RPS20, RPS6, RPSA, RRAGC, RRM1, RRM2, RTEL1, RUMY1, RUMY2, RUNX1T1, RUNX3, RXRB, RYR3, S100A4, S100A7, S1PR2, SAMHD1, SART3, SATB1, SCPEP1, SCYL1, SDC1, SDC2, SDC4, SELE,
SELL, SELPLG, SEMG1, SERPINA5, SERPINA6, SERPINA9, SERPING1, SET, SF3B1, SH2D1A, SHMT1, SHMT2, SIRPA, SIRT1, SIRT2, SKI, SKP2, SLC16A1, SLC16A10, SLC19A1, SLC23A1, SLC23A2, SLC26A8, SLC2A1, SLC35B2,
SLC7A11, SLC7A4, SLC7A7, SLCO1B1, SLCO6A1, SLPI, SMAD1, SMARCA4, SMARCAL1, SMC4, SMUG1, SND1, SOAT1, SOCS1, SOCS2, SOCS3, SOD2, SOX11, SOX18, SOX5, SPART, SPEN, SPG7, SPN, SPP1,
SPRY2, SPZ1, SRC, SRSF2, SRSF3, SST, STAT1, STAT2, STAT3, STAT4, STAT5A, STAT5B, STAT6, STIL, STK17B, STMN1, SUB1, SUPT7L, SUZ12, SYCP1, SYK, SYNE1, TAL1, TANK, TAP2,
TARP, TAT, TBC1D9, TBL1XR1, TBX21, TCF3, TCL1A, TCL1B, TCN1, TDO2, TERT, TET2, TFDP1, TFRC, TGFB1, TGFBR1, TGFBR2, TGFBR3, TGM2, THBS1, THBS4, THEMIS, THY1, TIA1, TICAM2,
TIGAR, TIGIT, TIMP1, TIMP2, TINAGL1, TIRAP, TJP1, TLR1, TLR10, TLR2, TLR6, TLR9, TMED7, TMED7-TICAM2, TMEM260, TMEM54, TMTC3, TNC, TNF, TNFAIP3, TNFAIP8, TNFRSF10A, TNFRSF10B, TNFRSF13C, TNFRSF14,
TNFRSF17, TNFRSF1A, TNFRSF1B, TNFRSF25, TNFRSF8, TNFRSF9, TNFSF10, TNFSF11, TNFSF13, TNFSF13B, TNFSF4, TNFSF8, TNFSF9, TNIP1, TOGARAM1, TOX, TP53, TP63, TP73, TPM3, TPPP2, TPT1, TPX2, TRAF1, TRAF2,
TRAF3, TRAF6, TRB, TRG, TRIM13, TRPC1, TRRAP, TSLP, TSPAN7, TSPO, TSPYL2, TUBA1B, TWIST1, TXLNA, TXNDC5, TYMS, TYRO3, TYRP1, UBE2C, UBE2I, UCP1, USP2, USP34, USP9X, UVRAG,
VCAM1, VDR, VEGFA, VIM, VIP, VIPR1, VTCN1, WLS, WNT10A, WNT3, WRN, WWP2, XIAP, XPO1, XPR1, XRCC1, XRCC3, XRCC4, YWHAE, YY1, ZAP70, ZBTB16, ZC3H12D, ZEB1, ZMYM2,
ZNF195, ZNF197, ZNRD2
